Organism: Caenorhabditis elegans
Source: WormBase development annotations

Genes expressed at this stage: WBPaper00040986 (12):
B0310.2, egl-27, end-1, end-3, F38C2.7, hnd-1, med-2, nhr-2, pal-1, ref-1, tbx-38, tbx-8

Life stage: 105 min post first-cleavage Ce
The time period encompassing the 105th minute post first cleavage at 20 Centigrade with respect to Sulston's lineage tree.
Identifier: WBls:0000216
Parent terms: is a occurrent; is a C. elegans life stage occurring during gastrulation; part of gastrulating embryo Ce
